# septin ring assembly

Organism: Canis lupus familiaris
Source: Gene Ontology annotations
Aspect: biological process
Evidence codes: IEA electronic annotation

The aggregation, arrangement and bonding together of septins and associated proteins to form an organized structure resembling a ring at the cell cortex.

Genes annotated directly (1):
- SEPTIN12 (septin 12): involved in, IEA

Identifier: GO:0000921
Parent terms: is a septin ring organization; is a protein-containing complex assembly; is a membraneless organelle assembly
